Organism: Mus musculus
Source: miEAA, GO Annotations indirect mature

microRNAs (1):
- mmu-miR-692

microRNA set: negative regulation of telomeric D-loop disassembly (GO:1905839)
